Organism: Homo sapiens
Source: ChEA3, ARCHS4 co-expression library
Content: the 300 genes whose expression follows the factor's most closely across public RNA-seq samples

Co-expressed genes (300):
SCRT1 UNCX LHX5 MEX3A MAP6 KIF5C APC2 CER1 RHOBTB3 INA GPC2 ROBO3 CELF5 EOMES STMN2 SBK1 MAP1B KLHL35 ELAVL3 PHF21B SCRT2 EBF3 NHLH2 CAMK2N2 TUBA1A
TFAP2B NHLH1 DDAH2 HAS2 THSD7A TUBB2B CNIH2 CYP26A1 GTF2IP1 CNTNAP2 STMN4 TCAF1 RGMB UCHL1 ISLR2 TTC3 MAB21L3 GDAP1L1 CNTN2 MIXL1 FNDC5 ELAVL4 DPYSL3 BARHL2 GAP43
LINGO1 PGM5P2 ZNF618 GNG3 BRSK2 DPYSL4 MYT1 NME7 DKK4 PLSCR2 P3H2 NCAM1 FAM171A2 HAPLN1 AUTS2 SHISA6 TAGLN3 GRIPAP1 H3-3A SEZ6L2 INSM1 RBBP4 PSKH2 SYT5 NSG1
CELF3 BASP1 ANO8 CCDC106 NEFM SRRM3 TMEM200B DPYSL5 SEPTIN3 DNER TUBB3 COL6A4P2 KIAA0408 TMEM121B TBR1 MSANTD3-TMEFF1 NDN CARMIL3 NOVA1 RPS15AP38 LHX2 CACNB3 SERHL2 NOP56P2 RIPPLY1
NKAIN1 NACAD PCGF2 CRIPTO DRAXIN OR52A1 GDI1 DMRTA2 CRMP1 ZFHX4 ZIC3 MINDY2 GATA6 FBLL1 CCNI SERINC5 SOX12 MATCAP1 CELF4 VPS37D NSG2 CCDC184 ZFHX2 CARHSP1 FZD7
CTXN1 PAGR1 DCC SSBP3 GPM6A HNRNPA1P40 PBX3 LEMD1 SPINK9 SVBP CCDC81 PCBP4 SKOR1 MAGEB17 TTC9B PAK5 SHF GAL3ST4 RFPL2 RND2 IGLON5 CALCR MDGA1 DAB1 TUBB2A
NFASC XKR4 DTX3 DAAM1 NALF1 ASIC1 CCDC112 SLIT1 STMN3 POU2F2 ATCAY HDAC2 ST8SIA2 MAGED4B SINHCAFP3 TRAPPC4 TMSB15A MYCT1 LZTS1 GPR153 PTH2 LENG9 EFS NREP ZNF608
PCDH10 RBFOX2 MORN4 PRRT2 MPP3 MAPT KIF21B TMEM35A NKAIN4 LAPTM4B CCDC182 CRIPTO3 STAG2 ARHGAP33 GPR173 FAM234B LGR5 KHDRBS3 DLGAP4 ANKRD13B TCEAL9 GNAZ IMMT ARK2C HMGN1P4
LRRC55 HERC2P5 ST8SIA4 MIDN CDK5R1 ATAT1 ERBB4 HERC2P8 TUT4 POU4F1 HCN3 ARL4D RAB15 BCRP3 NPIPA3 L1CAM LUC7L RDX PPP2R5B DACH1 GRIN2D CCKBR LRRCC1 TMEM200C TAC3
GTF2IP7 ACOX3 CNTFR ZC3H13 FGF17 RPL17P25 APLNR EN2 ZSCAN18 TMEM169 SREK1IP1 CEP170 ELFN1 TPSG1 PLPPR3 BEX1 NR2F2 NCR1 FEZ1 NAT14 BEX3 CASTOR3P KIF3C ZNF428 OR5P2
DYNC1I2 TMSB10 CDKN1C TERF2IP TRIM67 GJD2 RPAIN EMX2 TRH SYT3 SMARCA4 POU3F4 MLLT11 MARCKSL1 SRRM4 ZIC1 NYAP1 RUFY3 SOX11 YWHAE WNT3 LMTK3 TENM4 RBM25 FZD3
ENO2 SCN3B RPS3AP34 REEP2 STMN1 CELSR3 DRC5 JPH4 HMGCS1 MAGEE1 POU3F3 ZBTB8A PCDHA13 GSC SRSF11 RSPO3 SEMA6C TIMM44 NMNAT1P3 ARMCX7P CACNG7 FAM219A EPHB2 MAB21L2 IGF2BP2

Transcription factor: LHX1 (LIM homeobox 1)
